# Golgi organization

Organism: Xenopus laevis
Source: Gene Ontology annotations
Aspect: biological process
Evidence codes: IEA electronic annotation; ISS sequence or structural similarity

A process that is carried out at the cellular level which results in the assembly, arrangement of constituent parts, or disassembly of the Golgi apparatus.

Genes annotated directly (4):
- golga5.L (golgin A5 L homeolog): acts upstream of or within, IEA; ISS
- golph3l.L (golgi phosphoprotein 3-like L homeolog): acts upstream of or within, ISS
- golph3l.S (golgi phosphoprotein 3-like S homeolog): acts upstream of or within, ISS
- hace1.L (HECT domain and ankyrin repeat containing E3 ubiquitin protein ligase 1 L homeolog): acts upstream of or within, ISS

Genes annotated directly: acts upstream of or within, IEA (8):
blzf1.L blzf1.S cog2.S golga5.S tbc1d20.2.L tbc1d20.L tbc1d20.S vps51.L

Further genes annotated to more specific terms (5):
- uso1.L (USO1 vesicle transport factor L homeolog)
- vamp4.L (vesicle associated membrane protein 4 L homeolog)
- uso1.S (USO1 vesicle transport factor S homeolog)
- vamp4.S (vesicle associated membrane protein 4 S homeolog)
- prmt5.S (protein arginine methyltransferase 5 S homeolog)

Identifier: GO:0007030
Synonyms: Golgi apparatus organization; Golgi organisation
Parent terms: is a organelle organization; part of endomembrane system organization
Child terms with annotated genes: vesicle fusion with Golgi apparatus (2); Golgi ribbon formation (3)
